Organism: Homo sapiens
Source: Probes & Drugs

Targets (14):
- ATM (ATM serine/threonine kinase): biochemical pActivity 4.58
- CSK (C-terminal Src kinase): biochemical pActivity 4.7
- FGFR1 (fibroblast growth factor receptor 1): biochemical pActivity 7.67; cellular pActivity 7.74
- FGFR2 (fibroblast growth factor receptor 2): biochemical pActivity 4.89; cellular pActivity 7.98
- FGFR3 (fibroblast growth factor receptor 3): biochemical pActivity 4.89; cellular pActivity 7.98
- FGFR4 (fibroblast growth factor receptor 4): biochemical pActivity 4.89; cellular pActivity 7.98
- FLT1 (fms related receptor tyrosine kinase 1): cellular pActivity 6.72
- FLT4 (fms related receptor tyrosine kinase 4): cellular pActivity 6.72
- GLA (galactosidase alpha): biochemical pActivity 4.5
- KDR (kinase insert domain receptor): biochemical pActivity 6.76; cellular pActivity 7.0
- PDGFRA (platelet derived growth factor receptor alpha): biochemical pActivity 4.77
- PDGFRB (platelet derived growth factor receptor beta): biochemical pActivity 4.77
- RORC (RAR related orphan receptor C): biochemical pActivity 4.45
- SRC (SRC proto-oncogene, non-receptor tyrosine kinase): biochemical pActivity 4.7

Compound: PD173074
